Curated Gene Ontology annotations of one organism
Evidence codes: IDA direct assay

nylon catabolic process (biological process, GO:0019876)
- nylC (6-aminohexanoate-oligomer endohydrolase): involved in, IDA PMID:17827307

Organism: Agromyces sp. KY5R
